PF-06651600
Homo sapiens, DGIdb

Targets (6):
- BMX (BMX non-receptor tyrosine kinase): inhibitor; ChEMBL
- BTK (Bruton tyrosine kinase): inhibitor; ChEMBL
- ITK (IL2 inducible T cell kinase): inhibitor; ChEMBL
- JAK3 (Janus kinase 3): inhibitor; ChEMBL, TTD
- TEC (tec protein tyrosine kinase): inhibitor; ChEMBL
- TXK (TXK tyrosine kinase): inhibitor; ChEMBL
